Gene set: serine C-palmitoyltransferase complex
Species: Homo sapiens
Database: Harmonizome dataset GO Cellular Component Annotations 2023
Description: An enzyme complex that catalyzes the transfer of a palmitoyl on to serine, forming 3-dehydro-D-sphinganine. (Gene Ontology, GO_0017059)
Link: http://amigo.geneontology.org/amigo/term/GO:0017059
Set type: cellular component
Association: gene-cellular component associations from curated gene annotations
Measurement: association by literature curation

Genes (8):
ORMDL2, SPTSSB, ORMDL3, ORMDL1, SPTLC3, SPTSSA, SPTLC1, SPTLC2
